Astrocyte, Prefrontal cortex
Mus musculus, CellMarker 2.0

Cell Ontology: CL:0000127
Papers: Cell type-specific transcriptional programs in mouse prefrontal cortex during adolescence and addiction. Nature communications 2019 (PMID 31519873) | Persistent transcriptional programmes are associated with remote memory. Nature 2020 (PMID 33177708) | Cell type-specific mechanism of Setd1a heterozygosity in schizophrenia pathogenesis. Science advances 2022 (PMID 35245111)
Tissue: Prefrontal cortex
Condition: normal

Marker genes (4):
- Acsbg1 (acyl-CoA synthetase bubblegum family member 1): experiment (PMID 35245111)
- Aqp4 (aquaporin 4): experiment (PMID 33177708)
- Cldn10 (claudin 10): experiment (PMID 35245111)
- Gja1 (gap junction protein, alpha 1): experiment (PMID 31519873, 35245111)
